thymoma
Homo sapiens, Alliance of Genome Resources disease annotations

A thymus cancer that derives from epithelial cells located in the thymus. The tumor cells in a thymoma look similar to the normal cells of the thymus, grow slowly, and rarely spread beyond the thymus.

Identifier: DOID:3275
Synonyms: thymomas
Parent terms: is a thymus cancer; is a Complex and Mixed Neoplasms
Evidence codes: IAGP association of genotype and phenotype; IEP expression pattern

Associated genes (2):
- AQP4 (aquaporin 4): marker, IEP PMID:20728226
- DNMT3B (DNA methyltransferase 3 beta): implicated, IAGP PMID:24260492
